Abnormal oral mucosa morphology
Homo sapiens, Human Phenotype Ontology gene annotations

Abnormality of the oral mucosa.

Identifier: HP:0011830
Synonyms: Abnormality of lining of mouth; Abnormality of mucosa of mouth; Abnormality of oral mucosa; Abnormality of oral mucous membrane
Parent terms: is a Abnormal oral cavity morphology
Child terms with annotated genes: Abnormal gingiva morphology (241); Oral cavity telangiectasia (6); Stomatitis (76); Oral synechia (3); White lesion of the oral mucosa (27); Oral mucosa nodule (1); Erosion of oral mucosa (113); Erythematous oral mucosa (1); Abnormal pigmentation of the oral mucosa (44); Oral mucosal blisters (14); Oral mucosal fragility (3)
Further genes annotated only to more specific terms: 372

Genes with this phenotype in their diseases (19):
- ADAMTS3 (ADAM metallopeptidase with thrombospondin type 1 motif 3): Hennekam syndrome (ORPHA:2136, frequent)
- CCBE1 (collagen and calcium binding EGF domains 1): Hennekam syndrome (ORPHA:2136, frequent)
- DYNC2LI1 (dynein cytoplasmic 2 light intermediate chain 1): Ellis-Van Creveld syndrome (ORPHA:289, very frequent)
- ECM1 (extracellular matrix protein 1): Lipoid proteinosis (ORPHA:530, very frequent)
- EDA (ectodysplasin A): X-linked hypohidrotic ectodermal dysplasia (OMIM:305100)
- EVC (EvC ciliary complex subunit 1): Ellis-Van Creveld syndrome (ORPHA:289, very frequent)
- EVC2 (EvC ciliary complex subunit 2): Ellis-Van Creveld syndrome (ORPHA:289, very frequent)
- FAT4 (FAT atypical cadherin 4): Hennekam syndrome (ORPHA:2136, frequent)
- GLI1 (GLI family zinc finger 1): Ellis-Van Creveld syndrome (ORPHA:289, very frequent)
- LAMA3 (laminin subunit alpha 3): Severe generalized junctional epidermolysis bullosa (ORPHA:79404, very frequent)
- LAMB3 (laminin subunit beta 3): Severe generalized junctional epidermolysis bullosa (ORPHA:79404, very frequent)
- LAMC2 (laminin subunit gamma 2): Severe generalized junctional epidermolysis bullosa (ORPHA:79404, very frequent)
- MBTPS2 (membrane bound transcription factor peptidase, site 2): Mutilating palmoplantar keratoderma with periorificial keratotic plaques (ORPHA:659, occasional)
- PERP (p53 apoptosis effector related to PMP22): Mutilating palmoplantar keratoderma with periorificial keratotic plaques (ORPHA:659, occasional)
- PRKACA (protein kinase cAMP-activated catalytic subunit alpha): Ellis-Van Creveld syndrome (ORPHA:289, very frequent)
- PRKACB (protein kinase cAMP-activated catalytic subunit beta): Ellis-Van Creveld syndrome (ORPHA:289, very frequent)
- SAA1 (serum amyloid A1): AA amyloidosis (ORPHA:85445, frequent)
- TCTN3 (tectonic family member 3): Orofaciodigital syndrome type 4 (ORPHA:2753, very frequent)
- TRPV3 (transient receptor potential cation channel subfamily V member 3): Mutilating palmoplantar keratoderma with periorificial keratotic plaques (ORPHA:659, occasional)
